# cellular response to silver ion

Organism: Escherichia coli K-12
Source: Gene Ontology annotations
Aspect: biological process
Evidence codes: IDA direct assay; IEP expression pattern; IMP mutant phenotype

Any process that results in a change in state or activity of a cell (in terms of movement, secretion, enzyme production, gene expression, etc.) as a result of a silver (Ag+) ion stimulus.

Genes annotated directly (2):
- copA (Cu(+) exporting P-type ATPase;soluble Cu(+) chaperone): acts upstream of or within, IEP PMID:10639134
- cusS (sensor histidine kinase CusS): acts upstream of or within, IEP PMID:11283292; IMP PMID:22348296; IDA PMID:30530842

Identifier: GO:0071292
Parent terms: is a response to silver ion; is a cellular response to metal ion
